Gene list: MP:0004618 thoracic vertebral transformation
Species: Mus musculus
Database: Enrichr library MGI Mammalian Phenotype 2017
Set type: genes associated with a phenotype

Genes (46):
Acvr2b, Asxl2, Bmi1, Bmper, Btg2, Cdx1, Cdx2, Cdx4, Dnmt3b, E2f6, Fgfr1, Gdf11, Hoxa10, Hoxa11, Hoxa6, Hoxb, Hoxb5, Hoxb6, Hoxb8, Hoxc10, Hoxc4, Hoxc6, Hoxc9, Hoxd8, Kat2a,
Kat6a, Kmt2a, Mllt3, Mtf2, Nacc1, Ndrg2, Pcgf2, Pgap1, Phc2, Psip1, Rara, Rarg, Rnf2, Sf3b1, Suz12, Tapt1, Tert, THUMPD3-AS1, Tshz1, Wnt3a, Zbtb16
